Gene list: KMS34
Species: Homo sapiens
Database: Harmonizome dataset CCLE Cell Line Gene Mutation Profiles
Description: cell line derived from haematopoietic_and_lymphoid_tissue (Cancer Cell Line Encyclopedia)
Set type: cell line
Association: gene-cell line associations by mutation of gene in cell line
Measurement: gene mutation by hybrid capture sequencing

Genes (97):
- PRKDC (protein kinase, DNA-activated, catalytic subunit)
- TTN (titin)
- RXRA (retinoid X receptor alpha)
- MSH3 (mutS homolog 3)
- MAP3K19 (mitogen-activated protein kinase kinase kinase 19)
- PAX3 (paired box 3)
- MYH1 (myosin heavy chain 1)
- ADAMTS20 (ADAM metallopeptidase with thrombospondin type 1 motif 20)
- FLI1 (Fli-1 proto-oncogene, ETS transcription factor)
- ITGA10 (integrin subunit alpha 10)
- STK24 (serine/threonine kinase 24)
- FGF2 (fibroblast growth factor 2)
- SPEN (spen family transcriptional repressor)
- ATP10A (ATPase phospholipid transporting 10A (putative))
- ABCC3 (ATP binding cassette subfamily C member 3)
- NR3C1 (nuclear receptor subfamily 3 group C member 1)
- MAP3K14 (mitogen-activated protein kinase kinase kinase 14)
- DOCK3 (dedicator of cytokinesis 3)
- MYLK (myosin light chain kinase)
- NCAM1 (neural cell adhesion molecule 1)
- TP63 (tumor protein p63)
- PAXIP1 (PAX interacting protein 1)
- FLT4 (fms related receptor tyrosine kinase 4)
- NUP133 (nucleoporin 133)
- UNC13C (unc-13 homolog C)
- SLC14A1 (solute carrier family 14 member 1 (Kidd blood group))
- BTK (Bruton tyrosine kinase)
- GUCY2C (guanylate cyclase 2C)
- PTPRD (protein tyrosine phosphatase receptor type D)
- WDHD1 (WD repeat and HMG-box DNA binding protein 1)
- CACNB2 (calcium voltage-gated channel auxiliary subunit beta 2)
- FGFR3 (fibroblast growth factor receptor 3)
- TAB2 (TGF-beta activated kinase 1 (MAP3K7) binding protein 2)
- GRIA3 (glutamate ionotropic receptor AMPA type subunit 3)
- ROBO2 (roundabout guidance receptor 2)
- ERC1 (ELKS/RAB6-interacting/CAST family member 1)
- VEGFC (vascular endothelial growth factor C)
- PIP4K2C (phosphatidylinositol-5-phosphate 4-kinase type 2 gamma)
- CARS1 (cysteinyl-tRNA synthetase 1)
- NOTCH2 (notch receptor 2)
- PRAME (PRAME nuclear receptor transcriptional regulator)
- PRDM16 (PR/SET domain 16)
- LIMK2 (LIM domain kinase 2)
- CHUK (component of inhibitor of nuclear factor kappa B kinase complex)
- KDM6A (lysine demethylase 6A)
- LDHA (lactate dehydrogenase A)
- SS18L1 (SS18L1 subunit of BAF chromatin remodeling complex)
- MAPKAPK3 (MAPK activated protein kinase 3)
- CDKN1A (cyclin dependent kinase inhibitor 1A)
- TP53 (tumor protein p53)
- ADAM28 (ADAM metallopeptidase domain 28)
- BCL2L1 (BCL2 like 1)
- SETDB1 (SET domain bifurcated histone lysine methyltransferase 1)
- ITPR2 (inositol 1,4,5-trisphosphate receptor type 2)
- RPS6KL1 (ribosomal protein S6 kinase like 1)
- CREB3L2 (cAMP responsive element binding protein 3 like 2)
- CEP43 (centrosomal protein 43)
- MYT1 (myelin transcription factor 1)
- NIN (ninein)
- AKT2 (AKT serine/threonine kinase 2)
- STK25 (serine/threonine kinase 25)
- ILK (integrin linked kinase)
- FMN2 (formin 2)
- HNF1A (HNF1 homeobox A)
- SNX19 (sorting nexin 19)
- KPNA5 (karyopherin subunit alpha 5)
- BRD2 (bromodomain containing 2)
- NR1H2 (nuclear receptor subfamily 1 group H member 2)
- CHRNA5 (cholinergic receptor nicotinic alpha 5 subunit)
- SORL1 (sortilin related receptor 1)
- RECQL4 (RecQ like helicase 4)
- MAML3 (mastermind like transcriptional coactivator 3)
- MAP3K1 (mitogen-activated protein kinase kinase kinase 1)
- FZD1 (frizzled class receptor 1)
- ASPSCR1 (ASPSCR1 tether for SLC2A4, UBX domain containing)
- AKAP9 (A-kinase anchoring protein 9)
- ARHGEF10 (Rho guanine nucleotide exchange factor 10)
- FOXP1 (forkhead box P1)
- FN1 (fibronectin 1)
- PDE4DIP (phosphodiesterase 4D interacting protein)
- TGS1 (trimethylguanosine synthase 1)
- RPS6KA5 (ribosomal protein S6 kinase A5)
- MAML1 (mastermind like transcriptional coactivator 1)
- TPR (translocated promoter region, nuclear basket protein)
- ETV1 (ETS variant transcription factor 1)
- RAD51 (RAD51 recombinase)
- CCNA1 (cyclin A1)
- AAK1 (AP2 associated kinase 1)
- FLNA (filamin A)
- KLK7 (kallikrein related peptidase 7)
- MAP2K1 (mitogen-activated protein kinase kinase 1)
- AURKC (aurora kinase C)
- CDKL4 (cyclin dependent kinase like 4)
- DAPK1 (death associated protein kinase 1)
- CLTCL1 (clathrin heavy chain like 1)
- AKAP12 (A-kinase anchoring protein 12)
- PATZ1 (POZ/BTB and AT hook containing zinc finger 1)
